Organism: Danio rerio
Source: Gene Ontology annotations
Aspect: biological process
Evidence codes: IBA biological aspect of ancestor; IDA direct assay; IEA electronic annotation

Genes annotated directly (4):
- aep1 (aerolysin-like protein): acts upstream of or within, IDA PMID:29317232
- il10 (interleukin 10): involved in, IEA
- otud5a (OTU deubiquitinase 5a): involved in, IEA
- otud5b (OTU deubiquitinase 5b): involved in, IEA

Genes annotated directly: involved in, IBA (17):
- bcl6ab (BCL6A transcription repressor b)
- e4f1 (E4F transcription factor 1)
- mynn (myoneurin)
- si:ch211-155e24.3 (si:ch211-155e24.3)
- si:ch73-299h12.6 (si:ch73-299h12.6)
- si:dkey-182i3.10 (si:dkey-182i3.10)
- si:dkey-224b4.5 (si:dkey-224b4.5)
- si:dkeyp-2e4.2 (si:dkeyp-2e4.2)
- wu:fd12e08 (wu:fd12e08)
- zbtb16a (zinc finger and BTB domain containing 16a)
- zbtb24 (zinc finger and BTB domain containing 24)
- zbtb2b (zinc finger and BTB domain containing 2b)
- zbtb34 (zinc finger and BTB domain containing 34)
- zbtb39 (zinc finger and BTB domain containing 39)
- znf1007 (zinc finger protein 1007)
- znf740a (zinc finger protein 740a)
- znfl2a (zinc finger-like gene 2a)

Further genes annotated to more specific terms (44):
- banf1 (barrier to autointegration nuclear assembly factor 1)
- batf (basic leucine zipper ATF-like transcription factor)
- caspa (caspase a)
- caspb (caspase b)
- cgasa (cyclic GMP-AMP synthase a)
- cptp (ceramide-1-phosphate transfer protein)
- ctps1a (CTP synthase 1a)
- fadd (Fas associated via death domain)
- fxr1 (FMR1 autosomal homolog 1)
- gapdh (glyceraldehyde-3-phosphate dehydrogenase)
- gltpd2a (glycolipid transfer protein domain containing 2a)
- gpatch3 (G-patch domain containing 3)
- il15l (interleukin 15, like)
- il17ra1a (interleukin 17 receptor A1a)
- il17rc (interleukin 17 receptor C)
- il17rel (interleukin 17 receptor E like)
- ilrun (inflammation and lipid regulator with UBA-like and NBR1-like domains)
- kat2a (lysine acetyltransferase 2A)
- lgr4 (leucine rich repeat containing G protein-coupled receptor 4)
- ly96 (lymphocyte antigen 96)
- mavs (mitochondrial antiviral signaling protein)
- mt2 (metallothionein 2)
- n4bp1 (nedd4 binding protein 1)
- nfam1 (NFAT activating protein with ITAM motif 1)
- nlrp1 (NLR family pyrin domain containing 1)
- opa1 (OPA1 mitochondrial dynamin like GTPase)
- panx1b (pannexin 1b)
- pias4a (protein inhibitor of activated STAT, 4a)
- pknox2 (pbx/knotted 1 homeobox 2)
- ppp1r11 (protein phosphatase 1, regulatory (inhibitor) subunit 11)
- pycard (PYD and CARD domain containing)
- sars1 (seryl-tRNA synthetase 1)
- scamp5a (secretory carrier membrane protein 5a)
- sting1 (stimulator of interferon response cGAMP interactor 1)
- stmp1 (short transmembrane mitochondrial protein 1)
- sulf2a (sulfatase 2a)
- tet1 (tet methylcytosine dioxygenase 1)
- tet3 (tet methylcytosine dioxygenase 3)
- tirap (toll-interleukin 1 receptor (TIR) domain containing adaptor protein)
- tlr8b (toll-like receptor 8b)
- tyrobp (transmembrane immune signaling adaptor TYROBP)
- wu:fl23c11 (wu:fl23c11)
- zbtb16b (zinc finger and BTB domain containing 16b)
- zgc:153759 (zgc:153759)

GO term: regulation of cytokine production
Any process that modulates the frequency, rate, or extent of production of a cytokine.
Identifier: GO:0001817
Synonyms: regulation of cytokine anabolism; regulation of cytokine biosynthesis; regulation of cytokine formation; regulation of cytokine synthesis
Parent terms: is a regulation of gene expression; is a regulation of multicellular organismal process
Regulates: regulates cytokine production
Child terms with annotated genes: negative regulation of cytokine production (13); positive regulation of cytokine production (29); regulation of cytokine production involved in immune response (2); regulation of vascular endothelial growth factor production (3); regulation of type I interferon production (11); regulation of chemokine production (1); regulation of interleukin-1 production (9); regulation of interleukin-13 production (2); regulation of interleukin-17 production (1); regulation of interleukin-6 production (2); regulation of cytokine production involved in inflammatory response (4); regulation of tumor necrosis factor superfamily cytokine production (2)
